Transcription factor: Max (Max protein) (part 1 of 5)
Species: Mus musculus
Database: UniBind robust binding sites
Method: ChIP-seq peaks with a well-placed motif match, within 1000 bases of a transcription start site; from most of the collection's experiments

Genes with a site, most supported first (13379):
Rrs1, Tmem70, Smap1, Lmbrd1, Ptp4a1, Bag2, Zfp451, Sema4c, Lipt1, Rev1, Tpp2, Wdr75, Gm31812, Gls, Coq10b, ENSMUSG00000103030, Hspd1, Hspe1, Mars2, Bmpr2, Wdr12, Cyp20a1, Atic, Xrcc5, Ttll4,
Cnppd1, Retreg2, Cul3, Armc9, Nucleolin, ENSMUSG00000073627, Lrrfip1, Per2, Capn10, Hdlbp, Septin2, Sept2, Macir, Gm53038, Tsn, Nifk, Ralb, Gm27184, Tmem185b, Ddx18, Dars1, Nuak2, Zfp281, Platr23, Rgs2,
Ivns1abp, ENSMUSG00000100954, ENSMUSG00000049881, Rasal2, Cop1, Prdx6, Mettl13, Pou2f1, Gm26665, Pogk, ENSMUSG00000053925, Dusp12, Tagln2, Cox20, ENSMUSG00000086350, Tfb2m, Cnst, Coq8a, Parp1, Pycr2, Wdr26, Lbr, Degs1, ENSMUSG00000102234, Rab3gap2,
Eprs1, ENSMUSG00000097261, Rrp15, ENSMUSG00000097784, D730003I15Rik, Ints7, Dtl, Utp25, Mthfd1l, Fbxo30, ENSMUSG00000097007, Tnfaip3, Bclaf1, ENSMUSG00000069713, Ahi1, Rwdd1, Hdac2, Mfsd4b3-ps, Rpf2, Sesn1, Prep, Ranbp2, Anapc16, Ascc1, Ppa1,
Ddx21, Gm47257, Ccar1, Hnrnph3, Pbld2, Ctnna3, Specc1l, Snrpd3, Gucd1, Gstt2, Mif, Sumo3, Gm49325, Cfap410, Trappc10, Pdxk, Hacl2, Ptbp1, E130317F20Rik, Polr2e, Dazap1, Mex3d, Mbd3, Klf16, Sf3a2,
Plekhj1, Sppl2b, Lsm7, BC025920, Uqcc6, Txnrd1, Nopchap1, Tcp11l2, Polr3b, ENSMUSG00000097309, Prdm4, Utp20, Snrpf, 4933408J17Rik, Metap2, Ube2n, Ccdc59, Mettl25, Tbc1d15, Slc35e3, Cand1, Llph, Gns, Xpot, Kics2,
Rxylt1, Mirlet7i, ENSMUSG00000112237, Atp23, Tsfm, Mettl1, Eef1akmt3, Cdk4, ENSMUSG00000040195, Naca, Ptges3, Pa2g4, Ascc2, Ewsr1, Rhbdd3, Xbp1, Urgcp, Ube2d-ps, Pold2, Ppia, Snhg15, Snora9, Tbrg4, Pno1, Dnaaf10,
Cep68, Rps27a, Clhc1, Rtn4, Npm1, Mat2b, Rnf145, Thg1l, Clk4, Msantd5l, Nhp2, Sec24a, Ube2b, Gm12204, Vdac1, Uqcrq, Rad50, Slc36a1, G3bp1, Larp1, Zfp692, Pemt, Gid4, Atpaf2, Mief2,
Mir5100, Shmt1, Tmem11, B9d1, ENSMUSG00000060808, Pigl, Ncor1, Rangrf, Per1, Trp53, Eif4a1, Senp3, Tnfsf13os, Mybbp1a, Cluh, Tsr1, Dph1, Wdr81, Slc43a2, Vps53, Dbil5, Gemin4, Dhrs13, Dhrs13os, Tmem97,
Wsb1, Suz12, Lig3, Gm11423, Nle1, Aatf, Myo19, Pigw, Dhx40, Utp18, Mbtd1, Nme2, Nme1, Nme1-nme2, Rsad1, Spop, Phospho1, ENSMUSG00000085578, 4833417C18Rik, Atp5mc1, Cdk5rap3, D030028A08Rik, Pnpo, Wipf2, Rara,
Odad4, Psme3, G6pc3, Atxn7l3, Ccdc43, Dcakd, Ftsj3, Psmc5, Tcam1, Nol11, Wipi1, Map2k6, Slc39a11, Trim65, Rnf157, Sphk1, Sphkos, Jmjd6, Mettl23, Tmc6, Usp36, Gaa, Mcrip1, P4hb, Arhgdia,
ENSMUSG00000102881, Alyref, Anapc11, Pycr1, Aspscr1, Ogfod3, Hexd, Qtgal, Rab10os, Asxl2, 1110002L01Rik, Dnajc27, Pfn4, Fam228b, Sdc1, ENSMUSG00000096940, Laptm4a, Smc6, Gen1, Lpin1, E2f6, Odc1, Ywhaq, Gm4419, Klf11,
Cbll1, Bcap29, Prkar2b, Nampt, Dnajb9, Mir5627, Sptssa, Cfl2, ENSMUSG00000113209, Mipol1, Prps1l3, Mia2, L2hgdh, Dmac2l, Arid4a, 3110056K07Rik, Timm9, 2700049A03Rik, Ppm1a, Hif1a, Wdr89, Sgpp1, Mthfd1, Gm47525, Zbtb25,
Plekhg3, Mir5135, Max, Gphn, Gm48226, Pals1, Erh, Slc39a9, Cipc, Rps6ka5, Ccdc88c, Btbd7, Syne3, Glrx5, ENSMUSG00000113722, Gskip, Papola, Yy1, Gm34220, Cdca7l, Gdi2, Tasor2, Pitrm1, Pfkp, Gtpbp4,
Heatr1, Ero1b, Btn2a2, Serpinb6a, Psmg4, Cdyl, Rreb1, Eef1e1, ENSMUSG00000097375, Cenpp, Nol8, Iars1, Secisbp2, Gadd45g, Sfxn1, Rnf44, Smad5, ENSMUSG00000098328, ENSMUSG00000098614, ENSMUSG00000098732, Tent4a, Srd5a1, Nsun2, Mrpl36, Clptm1l,
Trip13, Brd9, Polr3g, Mblac2, Cetn3, ENSMUSG00000097793, Ccnh, ENSMUSG00000089940, Mtx3, Jmy, Mccc2, Cdk7, Slc30a5, Adamts6, Ercc8, Ndufaf2, Gpbp1, Ccno, Snx18, Il3ra, Slc4a7, Nr1d2, Saysd1, Anxa7, Sec24c,
Vdac2, Comtd1, A430057M04Rik, Dennd6a, Uqcc5, Bap1, Phf7, Ankrd28, Ercc6, Mapk8, Gnpnat1, Gmfb, Osgep, Apex1, Dcaf11, ENSMUSG00000053588, Ipo4, Micu2, ENSMUSG00000097303, Rcbtb1, Sacs, Kctd9, Cdca2, Polr3d, Mir320,
Akap11, Pibf1, Dis3, Dock9, Ttc33, ENSMUSG00000087532, Nup155, Tars1, Sub1, Otulin, Mtdh, Rida, Pop1, Ubr5, Gm49312, Atp6v1c1, 9130401M01Rik, Washc5, Nsmce2, Trib1, St3gal1, Ago2, Ptp4a3, Pycr3, Zfp623,
Hgh1, Hsf1, Bop1, Cpsf1, Foxred2, ENSMUSG00000084864, Pdxp, Gcat, Polr2f, 1700088E04Rik, Pla2g6, Maff, Tef, Polr3h, Xrcc6, Desi1, Snu13, Ccdc134, Siral2, Trmu, Gm49548, Zbed4, Pim3, Mapk11, Sco2,
Pus7l, Irak4, Rapgef3, Kansl2, Fkbp11, Rhebl1, Gm49442, Eif4b, Espl1, Gm49479, ENSMUSG00000052414, Atf7, Hnrnpa1, Glyr1, Ubn1, Nagpa, Mettl22, Hapstr1, Nubp1, Snn, Rsl1d1, 2610020C07Rik, Gspt1, Mir1945, Bfar,
Pphln1-ps1, Rrn3, Klhl24, Eif2b5, Alg3, Eef1akmt4, Eef1ece2, Eif4g1, Hes1, Dlg1, Tfrc, Slc49a4, Hspbap1, Ccdc191, Qtrt2, Rmp64, Cd47, Zbtb11, Trmt10c, Cmss1, Riox2, Nsun3, Btg3, D16Ertd472e, Hemk2,
Usp16, Sod1, Cfap298, ENSMUSG00000116607, Morc3, ENSMUSG00000116927, Chaf1b, Zbtb21, T2, Qki, Pdcd2, Riok2, Gm53028, Tbc1d24, Eci1, Hagh, Fahd1, Telo2, Uqcc4, Ube2i, Lmf1, Mcrip2, Crebrf, Gm17382, Cuta,
Uqcc2, Lemd2, Mtch1, Pim1, Ccdc167, ENSMUSG00000117434, Wdr4, Gm50103, U2af1, Hsf2bp, Rrp1b, Akap8, Zfp81, Supt3, Slc29a1, Abcc10, Tbcc, Taf8, Ccnd3, Foxp4, Mydgf, Kdm4b, Ptprs, Mllt1, Clpp,
Vapa, Ankrd12, ENSMUSG00000073374, Tgif1, Spdyaos, Wdr43, ENSMUSG00000117637, Ypel5, Birc6, Fam98a, Cebpz, Ndufaf7, Thumpd2, Lrpprc, Prkce, Zfp438, Epc1, Mir1893, Gm28529, Thoc1, Esco1, Taf4b, Slc25a46, ENSMUSG00000092124, Wdr36,
Sil1, Gm50149, Diaph1, Lars1, Tcerg1, Tmed7, Eif1a, Csnk1g3, Slc12a2, Tcof1, Ppargc1b, Pcyox1l, Sec11c, Prelid3a, Psmg2, Cep76, Seh1l, Gm26910, Rnmt, Mims1, Dym, Epg5, Naa12, Txnl4a, Gm50209,
Cndp2, Fbxo15, 1810055G02Rik, Gm36608, Pcx, Lrfn4, Rbm14, Gm21992, Slc29a2, Eif1ad, Banf1, Drap1, AI837181, Ehd1, Gm14963, Prdx5, Trmt112, Ppp1r14b, Macrod1, Naa40, Atl3, Slc3a2, Wdr74, Uqcc3, Psat1,
1110059E24Rik, Abhd17b, Smarca2, Rcl1, Pank1, Hoga1, Avpi1, Hps1, Gm16244, Mrpl43, Twnk, Nolc1, Pitx3, Cnnm2, Gsto1, Pdcd4, Fhip2a, B230217O12Rik, Nmt2, Rpp38, Pfkfb3, Gm37975, Stam, Stamos, Otud1,
Pdss1, ENSMUSG00000069136, Pnpla7, Mrpl41, Edf1, Rabl6, Tmem250, Surf2, Surf1, Vav2, Ddx31, Gtf3c4, Odf2, Set, Zdhhc12, Spout1, Lrrc8a, ENSMUSG00000100747, Nup188, Dolk, Ntmt1, Exosc2, Nup214, Ptges2, Zbtb43,
Cntrl, Ttll11, Nr4a2, Hat1, Ola1, Nfe2l2, E030042O20Rik, Zc3h15, Timm10, Trim44, Nat10, Hipk3, Spred1, Ino80, Serf2, Eif3j1, ENSMUSG00000104603, Spata5l1, Dtwd1, Fam227b, Trpm7, Zc3h6, Gm10762, Slc20a1, Gm56350,
Snord110, Vps16, Pced1a, Adissp, ENSMUSG00000087405, Cenpb, Mcm8, Trmt6, Kat14, Pet117, Entpd6, Nanp, Pdrg1, E2f1, Phf20, Dsn1, Snhg17, Dhx35, Top1, Srsf6, Oser1, ENSMUSG00000099632, Ube2c, ENSMUSG00000086453, Ncoa5,
Slc9a8, Aurka, Cstf1, Gnas, Atp5f1e, Zgpat, Arfrp1, Mtfr1, Pgrmc2, Noct, Rnf13, Slc33a1, Mir8120, Nmd3, Tmem131l, Hdgf, Gpatch4, 1700113A16Rik, Cct3, Tsacc, Msto1, Krtcap2, Trim46, Cks1b, Shc1,
Adar, Ube2q1, 4632404H12Rik, Il6ra, Gm42809, Them4, Prpf3, Gm26594, Notch2, Wars2, Atp1a1, Slc16a1, Ampd2, Extl2, Slc30a7, Ptbp2, Alpk1, Gar1, Tet2, Gm42567, Slc39a8, H2az1, Trmt10a, Mttp, Adh5,
Metap1, Znhit6, 1810013D15Rik, Cth, Srsf11, Ccne2, Pdp1, 1700123M08Rik, Nbn, Ndufaf4, Mdn1, Zfp292, Tzmp1, Topors, Ubap2, Zcchc7, Tomm5, Tdrd7, Trmo, Tex10, Abca1, Elp1, Abitram, Tmem245, Ptbp3,
ENSMUSG00000046145, Tmem268, Kdm4c, ENSMUSG00000085482, Coa7, Faf1, Mknk1, Eif2b3, Ipo13, Ebna1bp2, Cfap57, Ctps1, Mfsd2a, ENSMUSG00000086443, Trit1, Rragc, Gm12905, Utp11, Epb41, ENSMUSG00000070717, Ythdf2, Taf12, Zfp593, Stmn1, ENSMUSG00000092812,
Hnrnpr, Zbtb40, Cdc42, Hspg2, Rcc2, Dnajc16, Camta1, Gm9768, A430005L14Rik, Pex10, Nadk, Cdk11b, Gm16023, Atad3a, Atad3aos, Acap3, Pusl1, B3galt6, Sdf4, Noc2l, Fam185a, Ccdc146, Snhg26, Tmub1, ENSMUSG00000105858,
Rheb, Prkag2, 2900005J15Rik, Insig1, Slc5a6, Atraid, Cad, Mxd4, Zbtb49, Lyar, Qdpr, Lap3, Lcorl, ENSMUSG00000105459, Rfc1, N4bp2, Snora26, Dancr, Gm43416, Scfd2, Uso1, Sdad1, Nup54, Bmp2k, Gm9484,
5430416N02Rik, ENSMUSG00000098711, ENSMUSG00000098793, Gm42690, Coq2, Nudt9, Gm43545, Btbd8, Dr1, Ung, Mlec, Rplp0, Spring1, Rnft2, Naa25, Fam216a, Gpn3, Kdm2b, Diablo, Tmed2, Ran, Kctd7, Tmem248, Gm6598, Gtf2ird2,
Abhd11, Gm43372, Bcl7b, Baz1b, Pom121, Tmem120a, Slc12a9, Zcwpw1, Ap4m1, Mcm7, Dnaaf5, Chlsn, Snx8, Eif3b, Chst12, Brat1, Spdye4b, Rbak, Kdelr2, Gm20635, Aimp2, ENSMUSG00000079109, Pdap1, Bud31, Zfp655,
Gm43129, Pon2, Fam3c, Zfp800, Snd1, Impdh1, Hilpda, Akr1b1, Cnot4, Zc3hav1l, Pdia4, Pals2, Znrf2, Ggct, Gars1, Kbtbd2, ENSMUSG00000108080, Pyurf, Smarcad1, Kdm3a, Pole4, Gm43890, Mthfd2, Snrpg, C87436,
Pcbp1, 1600020E01Rik, Slc6a6, Slc25a26, Rybp, Bhlhe40, 0610040F04Rik, Tatdn2, Tamm41, Washc2, 9530062K07Rik, Hnrnpf, ENSMUSG00000042087, Cops7a, ENSMUSG00000065765, Nop2, Itfg2, Recql, Golt1b, Rdh13, Tmem238, U2af2, Gm45133, Rps5, Trim28,
Selenow, Napa, Ccdc9, Sae1, Arhgap35, Gm44589, Fbxo46, Fosb, Polr1g, Zfp296, Zfp94, Zfp428, Ltbp4, Fbl, ENSMUSG00000109015, Eid2b, Tmem147, Tmem147os, Gm12758, ENSMUSG00000086526, Zfp507, E130304I02Rik, Uri1, Akt1s1, Tbc1d17,
Mir707, Gm15545, Prmt1, Bax, Dbp, Odad1, Ldha, Tmem86a, Gm45474, Prmt3, Fancf, Ube3a, Mphosph10, Mcee, Selenos, Gm45081, Chsy1, Adamts17, Aen, Cib1, Gdpgp1, Fzd4, Picalm, 2310010J17Rik, Clns1a,
Rsf1os2, Dgat2, Lipt2, Arap1, ENSMUSG00000110239, Lamtor1, Tomt, Lrrc51, Ipo7, Wee1, Usp47, Thumpd1, Gga2, Ubfd1, Ears2, Taok2, Kctd13, Rnf40, Cfap119, Bcl7c, Mir762, Stx4a, Tial1, Gm32816, Lhpp,
Fam53b, Edrf1, Pgghg, Tmem80, Deaf1, Slc25a22, Rplp2, Mrpl23, Map2k7, Gm49320, Tfdp1, Mcph1, Agpat5, Smim19, Slc20a2, Letm2, ENSMUSG00000043794, Gm45371, Ppp2cb, Gsr, Lonrf1, Lrp2bp, Ankrd37, Dctd, Clcn3,
ENSMUSG00000045746, Tma16, Naf1, Ndufa13, Yjefn3, Gatad2a, Armc6, Sugp2, Uba52, Kxd1, Ssbp4, Lsm4, Rpl18a, Use1, Ankle1, Pgls, Unc13a, Rab8a, Gm16091, Fam32a, Eps15l1, Gm45779, Slc35e1, ENSMUSG00000097000, Slc10a7,
Rbmxl1, Anapc10, Abce1, Ddx39a, Brme1, Cc2d1a, Farsa, Rnaseh2a, Junb, Tnpo2, Dhps, Dnaja2, Heatr3, ENSMUSG00000055968, Mir7071, Mt2, Mt1, Dok4, Got2, Atp6v0d1, ENSMUSG00000104168, Slc7a6, Chtf8, Nob1, Cmtr2,
Ddx19a, Pdpr, Cfdp1, Adat1, Gcsh, Taf1c, Usp10, ENSMUSG00000092329, 6430548M08Rik, Klhdc4, ENSMUSG00000077421, Slc7a5, Spire2, Taf5l, Arv1, Ttc13, Tsnax, Tomm20, Kbtbd3, Aasdhppt, Birc2, Pde4a, Zfp202, Sc5d, Tbcel,
Usp2, Hyou1, ENSMUSG00000111088, Gm5617, Rbm7, Usp28, Npat, Atm, Cul5, Gm16124, Psma4, AY074887, Clk3, Adpgk, Hexa, Pkm, Tle3, ENSMUSG00000074256, Smad3, Dpp8, Pif1, Sltm, Zfp280d, Gm27253, Nedd4,
Atosa, Mapk6, 4933433G15Rik, Elovl5, Irak1bp1, Ube3d, Syncrip, 9330159M07Rik, Gm26611, Tmed3, U2surp, Gm28424, Slc25a36, Stag1, Msl2, Cdv3, Dusp7, Acy1, Abhd14b, Abhd14a, Parp3, Rrp9, Manf, ENSMUSG00000090207, Rassf1,
Ifrd2, Gm16343, Impdh2, Slc26a6, Nme6, ENSMUSG00000070282, Smarcc1, Scap, Glb1, Tmppe, Cmtm7, Stt3b, Cmc1, Gm17399, Acvr2b, Rpsa, Gm24044, Rpl14, Nktr, Exosc7, Zdhhc3, Rbm3, Rbm3os, Uba1, Slc25a5,
ENSMUSG00000015290, Slc10a3, Dkc1, Chmp1b2, Tent5d, Morf4l2, BC065397, Atp6v1h, ENSMUSG00000097797, Cspp1, Lactb2, Phf3, Rab23, Imp4, Vma22, Plekhb2, Hs6st1, Uggt1, Unc50, Coa5, Mrps9, Stat1, Satb2, Bzw1, Cflar,
Fzd7, Nop58, Nrp2, Tmem169, Pecr, Pnkd, Abcb6, Dnpep, Wdfy1, ENSMUSG00000104497, Ilkap, Hdac4, Thap4, Atg4b, D2hgdh, Zcchc2, Gm7160, Dbi, 3110009E18Rik, Ubxn4, Ppp1r15b, Gm26616, Zbed6, Zc3h11a, Ube2t,
Inava, Camsap2, Cdc73, Glrx2, Lamc1, Dhx9, Gm22357, Gm22489, Gm50452, Snord80, Snord78, Gm23212, ENSMUSG00000105780, Suco, Sft2d2, Tada1, Hsd17b7, 3110045C21Rik, Atf6, Gm26620, Igsf9, Akt3, Taf1a, Smyd2, Vash2,
A130010J15Rik, Cr1l, Lats1, Cited2, Abracl, Tbpl1, LOC139637970, Rps12, Gm23130, Hint3, Rev3l, Gtf3c6, ENSMUSG00000065870, Snord3a, Cep57l1, Bend3, Atg5, Gja1, Septin10, Sowahc, Supv3l1, 4930507D05Rik, Ddx50, Dna2, Sirt1,
Reep3, Nrbf2, Rhobtb1, A930033H14Rik, Ccdc6, Gnaz, Cabin1, Lss, Slc19a1, Slx9, Pfkl, Rrp1, Bsg, Gm25794, Gamt, Rexo1, Adat3, Scamp4, Ap3d1, Tmprss9, Thop1, Eef2, Apba3, Mrpl54, Pip5k1c,
Hcfc2, Washc4, Cry1, 1810014B01Rik, Socs2, Csrp2, Osbpl8, Nap1l1, Rab21, ENSMUSG00000112301, Usp15, ENSMUSG00000099088, Gm4129, Mars1, Gli1, Lrp1, Spryd4, Bloc1s1, Eif4enif1, Morc2a, Tug1, 4921536K21Rik, Dusp18, Castor1, Znrf3,
Ccdc117, Nudcd3, A730071L15Rik, Tns3, Sertad2, Ugp2, Gm12043, Tmem17, B3gnt2, Ppp4r3b, Stc2, Snrnp25, Nudcd2, Hmmr, Canx, Rufy1, Phykpl, Hnrnpab, N4bp3, D930048N14Rik, Xtbd1, Hspa4, Aff4, Mir7671, Guk1,
Flcn, ENSMUSG00000087249, Tom1l2, Drc3, Top3a, Smcr8, Gm45605, Tvp23b, Pfas, Rnf227, Med31, 4930563E22Rik, Rpa1, Smyd4, Myo1c, Slc46a1, Poldip2, Vma12, Mir193a, Tada2a, Mrm1, Dhrs11, 4930502E09Rik, Appbp2, Appbp2os,
Bcas3, Hlf, Luc7l3, Acsf2, Lrrc59, Pdk2, Fam117a, Gm11521, Sp2, Kpnb1, Epop, Psmb3, Snora21, Rpl23, Rpl19, Ormdl3, Gm12359, Casc3, Eif1, Stat5a, Stat3, Naglu, Rpl27, Mpp3, Mettl2,
Tanc2, Kcnh6, Gna13, Gm11696, Arsg, Slc16a6, Prkar1a, Rpl38, Nt5c, Jpt1, Galk1, Snhg20, ENSMUSG00000088529, Mir6516, Tnrc6c, Birc5, Mrpl12, Mafg, Gps1, Fasn, Narf, Wdr45b, Rab10, Pum2, Ttc32,
Grhl1, Adi1, Hbp1, Ahr, Gm48236, Arl4a, Arl4aos, Ifrd1, Gm7008, Mir1938, Egln3, Fbxo33, Gm527, Klhl28, Togaram1, Prpf39, Arf6, ENSMUSG00000052673, Sav1, Nin, Zbtb1, Fntb, Rad51b, ENSMUSG00000097729, Psen1,
Mideas, Entpd5, Bbof1, Mlh3, Nek9, Slirp, ENSMUSG00000079036, Gtf2a1, Foxn3, Atxn3, Atg2b, Ccdc85c, Cyp46a1, Trmt61a, Gm15996, Zfyve21, Xrcc3, ENSMUSG00000103898, ENSMUSG00000082396, Acot13, Tdp2, Ripk1, Riok1, Cage1, Txndc5,
Slc35b3, ENSMUSG00000096932, Pak1ip1, A730081D07Rik, Tbc1d7, Gm33195, Nup153, Ptpdc1, Nfil3, Simc1, Higd2a, Nop16, Mxd3, Grk6, Ubqln1, ENSMUSG00000102282, Ctsl, Cdk20, ENSMUSG00000113696, Ptdss1, Mterf3, Fastkd3, Mtrr, Slc12a7, Gm46430,
Erap1, Rfesd, Rasa1, Wdr41, Enc1, Tnpo1, Nln, Sgtb, ENSMUSG00000042590, Dimt1, Depdc1b, ENSMUSG00000090358, Pelo, Gm10734, Nnt, ENSMUSG00000116207, Zbtb35, Rpp14, Oxsm, Adk, Polr3a, Gm32307, Tasor, Tkt, Nek4,
Ogdhl, Glud1, Shld2, Gm49032, Txndc16, Gpr137c, Naa30, Pip4p1, Supt16, ENSMUSG00000097533, Mettl3, Haus4, Homez, Ppp1r3e, Mphosph8, Btf3-ps18, Gm8971, Xpo4, Lats2, Gm49361, Mipep, Mipepos, Kpna3, Spryd7, Dleu2,
ENSMUSG00000097997, ENSMUSG00000098626, ENSMUSG00000102151, Fdft1, Pinx1, Pbk, R3hcc1, Slc39a14, Tpt1, Gm4285, Gtf2f2, Rgcc, Tdrd3, Bora, Mzt1, Klf5, Uchl3, Mycbp2, Mir17hg, Gpr180, Abcc4, Ubac2, ENSMUSG00000102112, ENSMUSG00000087221, Wdr70,
Drosha, 6030458C11Rik, Dap, Cct5, Atpsckmt, Laptm4b, Rpl30, ENSMUSG00000115685, Gm34529, Slc25a32, Dcaf13, Eif3e, Emc2, Gm10373, Utp23, Mtbp, Mrpl13, Fam91a1, Mtss1, Pvt1, ENSMUSG00000098998, Ndrg1, ENSMUSG00000091412, ENSMUSG00000093387, Chrac1,
Ptk2, Gm49066, Them6, Top1mt, Eef1d, Tigd5, Plec, Fbxl6, Slc52a2, Adck5, Slc33a2, C030006K11Rik, Arhgap39, Rbfox2, Nol12, Sun2, Gm16576, Atf4, Rangap1, Gm17597, Pmm1, Rrp7a, Ttll12, Nup50, Scaf11,
Slc38a1, Slc38a2, Fmnl3, Nckap5l, Larp4, ENSMUSG00000100084, Dip2b, Atf1, Slc61a1, Atp5mc2, Mir688, Trap1, Cdip1, Ubald1, Alg1, Eef2kmt, Pmm2, Tmem186, Socs1, Yars2, 2610318N02Rik, Mir130b, Mir301b, Ccdc116, Ydjc,
Parl, Abcc5, Camk2n2, Vps8, Tmem41a, Senp2, Dnajb11, Tbccd1, Atp13a3, Xxylt1, Ncbp2, Ncbp2as2, Senp5, Pcyt1a, Rubcn, Fyttd1, Zfp148, Umps, Gm15829, Kpna1, ENSMUSG00000086324, Lrrc58, Poglut1, Atg3, Slc35a5,
Tomm70a, Urb1, Paxbp1, 4931406G06Rik, Gart, Ezr, Mpc1, Sod2, Gm50433, Abca3, Abca17, Noxo1, Gfer, Tbl3, Rps2, Snora64, Snora78, ENSMUSG00000090101, Ift140, Cramp1, Stub1, Capn15, 1700022N22Rik, Arhgdig, Luc7l,
Dusp1, Atp6v0e, Bnip1, Kifc5b, Zbtb9, Gm50253, Wiz, Hsp90ab1, Vegfa, Polh, Xpo5, Lrrc73, Dnph1, Rrp36, Cnpy3, Pex39, Gm20517, Bysl, Med20, Tbc1d5, Rab5a, Ticam1, Uhrf1, Lonp1, Rab31,
Ralbp1, Ddx11, ENSMUSG00000097282, Lpin2, Cdc42ep3, Zfp36l2, Thada, Mcfd2, Calm2, Mettl4, 2700099C18Rik, Crem, Arhgap12, Snrpd1, Osbpl1a, Ss18, Pik3c3, Apc, Snhg4, Gm41693, Pura, Slc35a4, Apbb3, Commd10, ENSMUSG00000117588,
Slc26a2, Txnl1, Poli, Me2, Mbd1, Smad2, Hdhd2, Timm21, Chka, ENSMUSG00000082848, Rce1, Rbm4, Klc2, ENSMUSG00000117710, Ccdc85b, Rela, Znrd2, Gm50387, Pola2, Snx15, Esrra, Vegfb, Bscl2, Ubxn1, Snora57,
1810009A15Rik, Mir5136, Gm49416, Tut1, Asrgl1, ENSMUSG00000024658, Ddb1, Tkfc, Tmem109, Prpf19, Ccdc86, Pum3, Rfx3, Sgms1, Sgms1os1, Minpp1, Gm54639, Atad1, Stambpl1, Pcgf5, Cpeb3, Kif11, Hells, Pdlim1, Zfp518a,
Mir8092, Frat2, Rrp12, Pgam1, Mms19, Got1, Erlin1, Bloc1s2, Slf2, Fbxw4, Pprc1, Arl3, Sfxn2, Pcgf6, Pdcd11, Atp5mk, Mxi1, Cdnf, Msantd7, Hspa14, Frmd4a, Sephs1, Cacnb2, ENSMUSG00000075525, Mllt10,
Dnajc1, Commd3, 4930426L09Rik, Pip4k2a, Nrarp, Qsox2, Snapc4, Gm13563, Agpat2, Slc2a6, Brd3, Wdr5, Tsc1, Pkn3, Crat, Ptpa, Ass1, Fubp3, Pomt1, ENSMUSG00000086216, Golga2, Swi5, Lrsam1, Rpl12, Mrrf,
Rbm18, Nr6a1, Golga1, Zeb2, Rbm43, Stam2, Ly75, Ttc21b, Dcaf17, Mettl8, Metap1d, Pdk1, Cdca7, Gpr155, ENSMUSG00000087176, Lnpk, ENSMUSG00000087205, Hnrnpa3, Gm24574, Selenoh, Ssrp1, P2rx3, Fnbp4, Mtch2, Ptpmt1,
ENSMUSG00000091037, Slc39a13, Ckap5, Dgkz, Cry2, Slc35c1, Ext2, Prr5l, Lpcat4, Nop10, Slc12a6, ENSMUSG00000096764, Bmf, Disp2, Rpusd2, Mga, Mapda, Lcmt2, Pdia3, Catsper2, Myef2, Shc4, Eid1, Itpripl1, Dusp2,
Zc3h8, Polr1b, Gm24451, Crls1, Gm14104, Tasp1, Snx5, Mgme1, Xrn2, Zfp1001, Fkbp1a, ENSMUSG00000087433, Sox12, Tm9sf4, Asxl1, 2500004C02Rik, Commd7, 1700003F12Rik, Zfp341, ENSMUSG00000097602, Ahcy, ENSMUSG00000109877, Trpc4ap, Dlgap4, 4930405A21Rik,
Src, Ttpal, Tomm34, Snai1, Adnp, Rbm38, Npepl1, Prelid3b, Mrgbp, Rtel1, Rgs19, Zbtb10, Fabp5, E2f5, Hps3, Hltf, Tbl1xr1, Eif5a2, 1700112D23Rik, Rpl22l1, ENSMUSG00000103827, Dcun1d1, ENSMUSG00000085655, Hspa4l, Abhd18,
6430590A07Rik, Jade1, ENSMUSG00000103843, Elf2, Naa15, Nhlrc3, Proser1, Spart, Mbnl1, Tiparp, 4931440P22Rik, Mfsd1, Trim59, Ppm1l, Golim4, Fnip2, 4930589L23Rik, Ppid, Mnd1, Lrba, Mef2d, Mex3a, Ubqln4, Lamtor2, Rusc1,
Clk2, Ltap1, Ubap2l, Gm53012, Snapin, Cdc42se1, Mllt11, Cers2, ENSMUSG00000093424, Rprd2, Ciart, Chd1l, Gm43075, Nras, Gstm5, 4933431E20Rik, Psma5, ENSMUSG00000085102, Psrc1, Gm12522, Sars1, Prpf38b, Dph5, A930005H10Rik, Dbt,
Rwdd3, F3, Gm43823, Abcd3, Camk2d, Pla2g12a, Lef1, Lef1os1, Cyp2u1, ENSMUSG00000097761, Ints12, Gstcd, ENSMUSG00000105676, Eif4e, Pdlim5, Zzz3, Cryz, Tyw3, Rps20, Gm24016, Asph, ENSMUSG00000092724, Pnrc1, Nol6, Sigmar1,
Vcp, Atosb, ENSMUSG00000096974, Rusc2, Arhgef39, Ncbp1, Tstd2, Anp32b, Alg2, Sec61b, Nr4a3, Rad23b, Epb41l4b, Wdr31, Alad, Megf9, Tle1, C630043F03Rik, Ccdc171, Plin2, Focad, Usp1, Usp24, Dhcr24, Ndc1,
Cc2d1b, Gm12743, Btf3l4, Nsun4, Nasp, Hectd3, Ybx1, Gm37817, Ppcs, Zmynd12, Foxj3, Mycbp, Gnl2, Adprs, Dnajc8, Xkr8, Smpdl3b, Rpa2, Stx12, Gm13033, Mtfr1l, ENSMUSG00000066178, Kdm1a, Mrto4, Emc1,
ENSMUSG00000048406, Prdm2, Acot7, Tprg1l, Fndc10, Pex1, Rbm48, Slc25a40, Psmc2, Dnajc2, Pus7, Agap3, ENSMUSG00000104190, Paxip1, Ube3c, Selenoi, Ppm1g, Fosl2, Pisd, Ctbp1, Fam53a, Fam193a, Slc75a1, Afap1, D5Ertd579e,
Mrfap1, Bod1l, Rbpj, Guf1, ENSMUSG00000107291, Atp10d, Slain2, Srd5a3, Ppat, Paics, Utp3, Grsf1, Mob1b, Cox18, Septin11, Gm43173, 2010109A12Rik, Ccni, Ccng2, Mrpl1, Enoph1, Hnrnpdl, Sec31a, Abraxas1, Gm43514,
Lrrc8b, Lrrc8d, Gm26692, ENSMUSG00000105421, Pigg, Gm43081, Tmem175, Gak, Fgfrl1, Golga3, ENSMUSG00000086247, Ankle2, ENSMUSG00000104970, Pgam5, Pole, Pxmp2, Pus1, Pitpnb, ENSMUSG00000099219, Gm27680, Fam222a, Dynll1, ENSMUSG00000086368, Rbm19, Mapkapk5,
Adam1a, Gm42878, Acad10, Brap, Atxn2, P2rx4, Gm44574, Tmem120b, Gm38102, Mlxip, Gm15747, Ogfod2, ENSMUSG00000085433, Mphosph9, Mtrfr, Gm37415, Kmt5a, Snrnp35, Ddx55, Dhx37, Bri3bp, Chchd2l2, Tpst1, Sbds, Tyw1,
Eif4h, Tbl2, Ywhag, Orai2, Vgf, Ufsp1, Mir8116, Pop7, 9130604C24Rik, ENSMUSG00000086873, Gpr146, Mafk, Ints15, Gm42501, Daglb, Cyth3, Usp42, Cdk8, Rpl21, Gtf3a, Pan3, Gm15408, Uspl1, Mm2pr, Hsph1,
ENSMUSG00000097321, Asns, Mios, Coxfa4, Tmem168, St7, ENSMUSG00000098567, ENSMUSG00000098874, Ing3, Nrf1, Cep41, Lncpint, Braf, Ezh2, Repin1, Gm44965, Ccdc126, Plekha8, Polr1a, Ptcd3, Kcmf1, Aup1, Htra2, Tet3, Smyd5,
Alms1, Ruvbl1, Chchd6, Txnrd3, Zxdc, Nup210, Chchd4, Suclg2, Trnt1, Jagn1, Tmcc1, Marchf8, Gm44957, Mrpl51, Ncapd2, Parp11, ENSMUSG00000056771, Ybx3, Strap, Aebp2, Pyroxd1, Sinhcaf, ENSMUSG00000085355, Rps9, Leng8,
D030047H15Rik, Rpl28, Zfp524, Gm44973, Zfp444, Gm20715, Clcn4, Mir5620, Zbtb45, Lig1, Zswim9, Ehd2, Zc3h4, Calm3, Dmac2, Bckdha, Exosc5, Snrpa, Actmap, Pld3, 2310022A10Rik, Akt2, Hnrnpl, Gm44702, Fam98c,
ENSMUSG00000099098, Zfp82, Gm26920, Zfp566, 1700020L13Rik, Wdr62, Ccne1, Etfb, Etfbl, Atf5, ENSMUSG00000074141, Nup62, Rps11, Rpl13a, Gys1, Ruvbl2, Grwd1, ENSMUSG00000110020, Nomo1, Gtf2h1, Hps5, Gm2788, E2f8, Klf13, Nsmce3,
Tars3, Asb7, Lins1, Mef2a, Sema4b, Wdr73, Ramac, Abhd17c, Nars2, C230038L03Rik, Alg8, Rsf1, Aamdc, Pgm2l1, Gm34821, Mrpl48, Fchsd2, Rhog, Rrp8, Ilk, Mrpl17, Tmem41b, Zbed5-ps, Smg1, 4930583K01Rik,
Knop1, Iqck, Slc68a2, Cdr2, ENSMUSG00000053358, ENSMUSG00000053081, Usp31, Cog7, Gm44987, Kdm8, Sgf29, 2510046G10Rik, Gm57854, Zfp771, Dctpp1, Sephs2, Gm44729, Zfp688, Srcap, Nsmce4a, Tacc2, Acadsb, Ikzf5, Oat, Fgfr2,
Ctbp2, 9430038I01Rik, Glrx3, Mtg1, Bet1l, Ric8a, Ptdss2, Rnh1, Tspan4, Ctsd, Nap1l4, Fadd, Fgf15, Mcoln1, Irs2, Lamp1, Nsd3, Ddhd2, Gm17484, Lsm1, Bag4, Mak16, Ubxn8, Eri1, Prag1,
Sap30, Tmem192, Gm45242, Crtc1, Pik3r2, ENSMUSG00000100691, Cherp, Med26, Mmaa, ENSMUSG00000097174, D8Ertd738e, Mri1, Nfix, Lonp2, Siah1a, ENSMUSG00000074178, Tent4b, Crnde, Gm45774, Nup93, Gm15890, Psme3ip1, Rspry1, Cfap20, Dync1li2,
ENSMUSG00000110630, Pdp2, B3gnt9, Matcap1, ENSMUSG00000110611, Slc7a6os, Prmt7, Sntb2, Cog8, Nip7, Cyb5b, Vac14, Aars1, ENSMUSG00000084808, Gan, Dnaaf1, Hsdl1, Mthfsd, Rnf166, Ctu2, Cdt1, Ankrd11, Nup133, Gm45890, 2310022B05Rik,
Fsaf1, Gnpat, Tarbp1, Itgb1, Gm32856, ENSMUSG00000059658, Smco4, Ppan, Icam5, Mir1900, Gm47079, Fdx2, Gm49373, Ilf3, Qtrt1, Gm16853, Smarca4, Swsap1, Srpra, Foxred1, Ddx25, Pus3, Hspa8, Vps11, Rps25,
Trappc4, Atp5mg, ENSMUSG00000111082, Zpr1, Rexo2, Pts, Gm47077, Fdxacb1, Cfap68, Acat1, Rcn2, Man2c1, Man2c1os, Prmt2ip, Cox5a, Parp6, Rplp1, Rpl4, Zwilch, Trip4, Ciao2a, Aph1c, Gm17098, Mns1, Myo5a,
Lrrc1, ENSMUSG00000099094, Gclc, Eef1a1, Gm47430, 9430037G07Rik, Morf4l1, Atr, 1700065D16Rik, Tfdp2, Nmnat3, Cep63, Anapc13, Dnajc13, Gm37563, Rbm15b, Ip6k1, 4930535L15Rik, Usp4, Prkar2a, Pdcd6ip, Fbxl2, Crtap, Gorasp1, Ttc21a,
Limd1, Lztfl1, Flicr, Ppp1r3f, Jade3, Zfp280c, Vma21, Pgk1, Tsr2, Ribc1, Smc1a, Mbtps2, Siah1b, Msl3, Hccs, Gm15246, Tcea1, Adhfe1, Mybl1, Tram1, Jph1, Mcm3, ENSMUSG00000102766, Dst, Bend6,
Ptpn18, Arhgef4, Fam168b, Cnnm3, Eif5b, Txndc9, Rnf149, Uxs1, Tex30, Poglut2, Bivm, Slc39a10, Nabp1, Plcl1, ENSMUSG00000087022, Maip1, Tyw5, Fastkd2, Mdh1b, Creb1, Ccnyl1, 2810408I11Rik, Igfbp2, Arpc2, Cnot9,
Usp37, Ankzf1, Atg9a, Eif4e2, Gigyf2, Atg16l1, Usp40, Scly, Erfe, Hes6, Pask, Ppp1r7, Farp2, Kdsr, Vps4b, Steap3, En1, Actr3, Slc35f5, Ccnt2, 2900009J06Rik, Mcm6, Dyrk3, Elk4, Dstyk,
Rabif, Ptprv, Rnpep, Gpr25, Nek7, Aspm, Uchl5, Gm29170, Swt1, Trmt1l, Tsen15, Rgl1, Shcbp1l, Gm9530, Tor1aip2, Abl2, Ralgps2, ENSMUSG00000101905, Rc3h1, Creg1, Aldh9a1, Alyref2, ENSMUSG00000091993, ENSMUSG00000094668, Adss2,
Smyd3, Ahctf1, ENSMUSG00000073486, Ephx1, Nvl, Cnih4, Cnih3, Gm37542, Aida, Brox, Mtarc2, Rps6kc1, A330023F24Rik, Gm16897, Akap12, Rmnd1, Dcph1, Lrp11, Pcmt1, Stx11, Ltv1, Epb41l2, Echdc1, ENSMUSG00000110830, Cenpw,
Hsf2, 4930467K11Rik, Psap, Sar1a, ENSMUSG00000112581, Vps26a, Slc25a16, Ado, Zfp365, Tfam, Derl3, Gatd3a, Pwp2, Rnf126, Atp5f1d, Cirbp, Pcsk4, Reep6, Adamtsl5, Gadd45b, Sgta, Zfr2, Mfsd12, Dohh, Gm16104,
Nfic, Tle6, Zfp938, Tdg, Gm38560, Chst11, Fhl4, Tmem263, Pwp1, Fbxo7, ENSMUSG00000097692, ENSMUSG00000054027, Nup37, Parpbp, Actr6, Tmpo, Cdk17, Usp44, 5730420D15Rik, Mrpl42, Atp2b1, Slc6a15, E2f7, Phlda1, Cnot2,
Gm31593, Nup107, Dyrk2, Rassf3, Gm30539, Mbd6, Shmt2, Nab2, Gls2, Cnpy2, Cd63, Patz1, Osbp2, Slc35e4, Zpbp, Fignl1, Slc1a4, Lgalsl, Rel, Bcl11a, Sptbn1, ENSMUSG00000085772, Rhbdf1, Ubtd2, Stk10,
Rars1, Clint1, Rmnd5b, Jade2, Cdkl3, Carinh, P4ha2, Hint1, Anxa6, Atox1, Cnot8, Zfp39, ENSMUSG00000086063, Iba57, Snap47, Jmjd4, Nt5m, Rai1, Drg2, Natd1, Aldh3a2, Mapk7, Epn2, Sack1g, Ulk2,
Akap10, Ubb, ENSMUSG00000087120, Hs3st3a1, Elac2, Zkscan6, Tmem220, Ctc1, Aurkb, Nlgn2, Mnt, Mir22hg, Rflnb, Tlcd3a, Glod4, Mrm3, Timm22, Traf4, Rpl23a, ENSMUSG00000065676, Bltp2, Ift20, Tnfaip1, Pex12, Ddx52
